Organism: Danio rerio
Source: Gene Ontology annotations
Aspect: biological process
Evidence codes: IBA biological aspect of ancestor; IEA electronic annotation; ISS sequence or structural similarity

Genes annotated directly (8):
- qrsl1 (glutaminyl-tRNA amidotransferase subunit QRSL1): involved in, IBA; IEA
- gatc (glutamyl-tRNA amidotransferase subunit C): involved in, IBA; IEA
- gfm2: involved in, ISS; IBA; IEA
- tsfm: involved in, ISS
- mrps7: involved in, ISS
- mrps35: involved in, IEA
- mrpl52: involved in, IEA
- mrps24: involved in, ISS

Genes annotated directly: involved in, IBA (7):
hars, mrpl16, mrpl2, mrpl23, mrpl32, mrpl47, mrps34

Further genes annotated to more specific terms (9):
aars2, mtrf1l, mrpl44, gtpbp3, yars2, gfm1, mtif3, mrpl58, mtrfr

GO term: mitochondrial translation
The chemical reactions and pathways resulting in the formation of a protein in a mitochondrion. This is a ribosome-mediated process in which the information in messenger RNA (mRNA) is used to specify the sequence of amino acids in the protein; the mitochondrion has its own ribosomes and transfer RNAs, and uses a genetic code that differs from the nuclear code.
Identifier: GO:0032543
Synonyms: mitochondrial protein anabolism; mitochondrial protein biosynthesis; mitochondrial protein formation; mitochondrial protein synthesis; mitochondrial protein translation
Parent terms: is a translation; part of mitochondrial gene expression
Child terms with annotated genes: mitochondrial translational initiation (1); mitochondrial translational elongation (4); mitochondrial translational termination (2); tRNA aminoacylation for mitochondrial protein translation (3)
